Gene set: SK-MEL-28 (part 1 of 2)
Species: Homo sapiens
Database: Harmonizome dataset Klijn et al., Nat. Biotechnol., 2015 Cell Line Gene CNV Profiles
Set type: cell line
Association: gene-cell line associations by copy number variation of gene across cell lines
Measurement: copy number variation by microarray

High copy number (1747):
MIR1324, GXYLT2, FAM86DP, RYBP, SHQ1, EBLN2, LINC00870, PPP4R2, LOC100287792, LINC00489, TAFA4, PROK2, GPR27, PDZRN3, LMOD3, MIR4273, ZNF717, ARL6IP5, LINC00877, LOC285299, FLJ20518, DUX5, DUX3, FRG2C, LINC00960,
MAGI1, LRIG1, FHIT, FRMD4B, CNTN3, EIF4E3, MIR1284, FOXP1-IT1, FOXP1, PTPRG, SLC25A26, MIR3136, TMF1, UBA3, EOGT, CADPS, CEP15, FEZF2, ID2B, PTPRG-AS1, LINC00698, SPATA41, LOC100508226, MAGI1-AS1, MAGI1-IT1,
C3orf49, THOC7, ATXN7, PSMD6, PSMD6-AS2, PRICKLE2-AS1, PRICKLE2-AS2, LINC00994, MITF, ADAMTS9, PRICKLE2, TPP1, CERS3, SYNPR-AS1, SYNPR, PRICKLE2-AS3, ADAMTS9-AS2, NNAT, BLCAP, SRC, ILK, TAF10, RRP8, TIMM10B, ARFIP2,
TRIM3, SNTN, HPX, APBB1, SMPD1, DNHD1, DHRS3, AADACL4, LINS1, STAU1, PRAMEF11, PRAMEF1, AADACL3, CFAP107, PRAMEF12, DCHS1, LOC649330, HNRNPCL1, VTCN1, PRAMEF7, PRAMEF10, PRAMEF22, PRAMEF6, PRAMEF4, PRAMEF2,
OLFML1, KBTBD8, C11orf40, NTRK3, NTRK3-AS1, LOC100506258, TRIM68, OR52I2, OR52I1, PRAMEF25, OR52B4, ARFGEF2, HNRNPCL2, CSE1L, TRIM21, OR52M1, OR52K1, MIR4272, OR51E1, OR51D1, OR52K2, MRPS11, MRPL46, DET1, LOC100506082,
EPHB1, MIR9-3, MIR9-3HG, MIR1179, MIR3529, MIR7-2, ISG20, AEN, POLG, RHCG, ANPEP, AP3S2, MESP2, CRTC3, MESP1, WDR93, LINC00052, POGLUT1, TIMMDC1, TMEM39A, MIMS2, PEX11A, PLIN1, KIF7, ARPIN-AP3S2,
ARHGAP31, FANCI, CD80, LOC100507079, MIR198, FSTL1, ARPIN, IGSF11-AS1, MIR5094, MIR5009, SRPRB, ALDH1A3, ACAN, TICRR, HAPLN3, MFGE8, IGSF11, PLA1A, GPR156, RLBP1, ABHD2, CFAP91, LRRC58, UPK1B, NGF,
KCNA3, LINC00928, LOC643355, B4GALT4, ADPRH, H2BP1, FCGR1BP, TEX55, ZNF710, MIR3174, LRRK1, COX17, POPDC2, INKA2-AS1, DDX20, WDR77, OVGP1, C1orf162, ATP5PB, MIR5704, C3orf36, ATP1A1-AS1, RAB6B, CLSTN2, TF,
RUMY2, IQGAP1, MC3R, CD2, ADORA3, PGBP, TBX15, IDH2, PREX1, GDPGP1, VANGL1, NGRN, CIB1, SEMA5B, MAB21L3, TTLL13, SEMA4B, FBXO40, HCLS1, NOTCH2, ATP1A1, KCNA2, SLCO2A1, KCND3, CASR,
OLFML3, CD86, CASQ2, LRIF1, GOLGB1, HAO2, SLC22A15, GPR61, LINC01210, SOX14, WARS2, TRIM42, SYPL2, ATXN7L2, CYB561D1, PSMA5, NDUFB4, DZIP1L, A4GNT, PARP14, SPSB4, SORT1, PARP15, CHI3L2, CSTA,
ADAM30, CDV3, MYBPHL, ZNF774, GABARAPL3, HSD3B2, MIR320B1, AP4B1, HIPK1, DCLRE1B, DENND2D, GTF2E1, RABL3, FOXL2NB, FOXL2, ILDR1, TSPAN2, MIX23, CEPT1, DRAM2, LOC100506459, CD53, HSPBAP1, HGD, AMIGO1,
FAM162A, MIR942, PARP9, SYT6, WDR5B, CIMAP3, IGSF3, KPNA1, CHIA, REG4, PSRC1, TRIM45, TOPBP1, CHIAP2, TTF2, PRR23A, PRR23B, PRR23C, DTX3L, CD58, MIR548AC, ASB7, SPAG17, BPESC1, WDR3,
GNAI3, CLDN18, ALG1L2, NHLH2, ARVP6125, HSD3BP4, MRAS, NBPF7P, ESYT3, CELSR2, NME9, TSHB, LOC100507210, TMEM108, AMPD2, GSTM4, PRMT6, GNAT2, MIR197, UBL4B, STRIP1, LOC440313, TRH, ALX3, ARMC8,
SLC15A2, GDAP2, AHCYL1, BFSP2, CSF1, GSTM2, DBR1, SLC49A4, COL6A4P2, HSD3B1, SLC25A36, NMNAT3, LOC100129550, PIK3CB, FAM86HP, MAN1A2, ZNF697, PPFIBP2, COPB2, LINC00622, MRPS22, TENT5C, RBP2, SARS1, LOC100507291,
HENMT1, GSTM5, GSTM1, PHGDH, HMGCS2, RBP1, AMOTL2, EEIG2, EPS8L3, KY, GSTM3, NBPF4, LOC400768, RYK, PISRT1, SLC25A24, VAV3-AS1, LOC256374, NBPF6, FAIM, MIR3137, NTNG1, CEP70, INKA2, IL20RB,
ADAMTS17, XXYLT1, CEP63, ACP3, ANAPC13, MIR4788, VAV3, SLC35G2, PXYLP1, NCK1, CTNNBL1, CPNE4, NPHP3-AS1, CD101, PLSCR4, PLOD2, LOC284933, ARHGEF26, EPHB3, TAFA5, HSPG2, CROCC, MIR3118-3, ROBO2, RNF7,
GRK7, PTPRU, ATP1B3, DLGAP4, SLC9A9, PAQR9, LOC100289361, PLSCR1, LOC100507389, MIR3923, SLC9A9-AS1, ARHGAP8, MECR, CHST2, ZBTB40, SRSF4, U2SURP, MIR3118-1, ANKRD20A12P, EPHA8, GPR171, TMEM44, TMEM200B, LDLRAD2, PLSCR2,
MIR4535, CYP24A1, PRDM16, MIR3118-2, LOC440981, EPB41L1, AAR2, TMEM44-AS1, MASP1, PRR5-ARHGAP8, SDHAP2, LOC100508227, MIR4251, LINC00887, EFCAB6, SHISAL1, CELA3B, LOC100131635, MIR4756, NMD3, BCL6, MPPED1, ARHGEF26-AS1, KCNAB1-AS2, RTP1,
APOD, LRRC47, CEP104, GTSE1, SCHIP1, TEX46, DUSP28, NDUFA10, ANKMY1, EFCAB6-AS1, LOC150935, MIR3115, LUZP1, KDM1A, MIR4419A, SYT9, OR6B2, RTP4, MYL9, HTR1D, MGC16025, RNPEPL1, CAPN10, LINC00339, C1QA,
PADI6, ARHGEF10L, SULT4A1, RCC2, LINC01310, CDC42, SNED1, C1orf174, TRMU, KIF1A, MIR4786, PASK, HDLBP, PDIA5, MIR3667, MTERF4, SMIM1, LINC01134, ACTL8, WNT4, RTP2, CELA3A, LOC100287290, RTL6, PITHD1,
UBR4, CNR2, LOC90834, IQCJ-SCHIP1, KIAA0930, AGXT, GPR35, SPTSSB, DFFB, RPL39L, C1QC, RBFOX2, ECE1, PRDM16-DT, GALE, LYPLA2, GTSE1-DT, RPL11, ELOA-AS1, ELOA, PVALB, LINC00898, ANO7, PARVG, ELAPOR1,
UBXN10, SLC6A17, AQP12B, AQP12A, FARP2, TST, SLC66A1, TBC1D22A, C1QB, LSG1, LOC728208, CCDC27, MFAP2, ATP13A2, CAPZB, PPP1R7, GPC1, ACTRT2, HMGCL, LINC01141, EPHB2, VPS8, SAMM50, BRD1, ESPNP,
OR6B3, PRR21, MIR4684, MPST, LINC00207, CHKB-DT, CHKB, PHF21B, USP48, FUCA1, IFT27, SEPTIN2, PLA2G2C, PP14571, MIR149, MIR570, MAB21L4, CELSR1, MIR1249, COPS9, MIR570HG, C3orf80, USP40, SPAG16, EXOSC10,
AGAP1, TTC38, PADI4, CHKB-CPT1B, LARGE-AS1, HP1BP3, LOC644083, SHANK3, GFOD3P, MIR4253, LOC200772, PARVB, AKR7A2, LOC728763, TTC34, NUP50-DT, PADI2, LARGE1, OTOS, CPT1B, CACNG2, NCF4, MIR4440, MIR4441, NUP50,
LPEQ6126, TBCCD1, CRYGS, DNAJB11, ANKUB1, MIR1256, TBC1D22A-AS1, SYCE3, PRR5, EIF4G3, TMCO4, HDAC10, KLHDC7B, MCAT, TUBGCP6, PAX7, SDHB, MIR3201, FAM231B, MYOM3, MASP2, ERBB4, BIK, GIGYF2, LOC339685,
MAPK8IP2, SRM, FAM43A, MST1P2, RNU1-3, FAM231A, NCAPH2, LMF2, MAPK12, LOC100506801, SCO2, HNRNPR, LOC401040, VWA5B1, RNF207, MTOR, ANGPTL7, MTOR-AS1, ICMT, LOC100507391, CIMIP4, KLHDC7A, CROCCP2, PFN2, LOC646903,
WWTR1, PACSIN2, SRSF10, RNF13, PNPLA3, MIR4418, IGSF21, EFHD2, OTOL1, LINC01346, NAGA, SST, KCNJ13, PHETA2, SMDT1, NDUFA6, ZBED4, EMC1, PLA2G2F, LOC100505920, ID3, ATXN10, CLRN1-AS1, TM4SF4, NBPF1,
E2F2, UBIAD1, MIR378F, SPAG4, TMPRSS6, MIR4438, LOC440570, LOC100506730, PRDM2, MIR4762, FER1L4, MAPK11, ARHGEF16, NECAP2, PNRC2, CUL3, CDPF1, WWTR1-AS1, SNORC, MDS2, MFSD1, PNPLA5, MIR3919, DGKD, TYMP,
CIMAP1B, ARSA, TTLL1, NDUFA6-DT, MYH9, EIF3D, MAGEF1, LOC284661, OTUD3, MST1L, FAM231C, RNU1-4, PLXNB2, CROCCP3, PTPN18, ATG9A, TSPO, ICMT-DT, C1orf94, PKDREJ, ADM2, MIOX, ABCB6, EIF3L, MIR659,
HES3, KCTD17, IFFO2, RPL23AP82, RABL2B, ACR, MIR658, SBF1, TMEM183BP, IMP4, VMA22, LL22NC01-81G9.3, FOXRED2, PLA2G2D, MIR3667HG, PID1, NCMAP, ZNF436, ANKRD54, EFHD1, MIR1290, LOC400743, ERGIC3, NPPC, RNF186,
MIR1471, MIR3133, NGEF, C22orf46P, SEPTIN3, ARHGAP15, MICOS10, LOC100506813, SH2D5, ANKZF1, CSF2RB, ST6GAL1, COMMD2, STK25, PARD3B, NPHP4, MICOS10-NBL1, ALG12, TCF20, GPR148, SRRM1, NIPAL3, MAP2, LOC100505710, MIR3675,
RCAN3AS, RNU1-1, MIR663B, ZNF436-AS1, IL2RB, WBP2NL, TARDBP, KIAA2013, PADI3, KIF17, SPATA21, IL12A, LOC100130071, GPR153, DENND6B, PLA2G2E, LOC100506985, CLCN6, VIL1, GALR3, MICALL1, RCAN3, IFNLR1, IL22RA1, SELENOO,
STK16, GLB1L, TUBA4A, KYNU, RPL22, ZFAND2B, RETREG2, TTLL12, FGF12, LOC100506562, PTH2R, GAL3ST2, LOC284632, RAP1GAP, STPG1, TP73, MOV10L1, SNU13, ALDH4A1, AHSG, FBXO36, CPNE1, ST13, TRIP12, MIR4766,
SH3BP4, MIR4764, SZRD1, COPS7B, PDE6D, RPRD1B, LOC253573, IQCJ, ASB18, MEI1, ASAP3, GBX2, TRIOBP, TUBA4B, ALPL, SLC25A17, SREBF2, MRTO4, TXN2, AKR7A3, AKR7L, XPNPEP3, MIR4695, DOCK10, PADI1,
H1-0, DRC11, POTEJ, FAR2P3, CFC1, CYP4F30P, NBPF3, SMIM45, SHISA8, CENPM, TNFRSF13C, MIR378I, TRABD, NPPA, NPPA-AS1, MIR33A, PRSS40A, ENTHD1, PLA2G5, SAG, CLIC4, TCEA3, FHAD1, RFPL2, MEGF6,
AMER3, HTR6, NBL1, ACOT7, GRHL3, DISP3, C22orf42, FBXO2, AP1B1P1, ASB1, ACKR3, EEF1B2, SNORA41, GCSHP3, SNORD51, NDUFS1, INO80D, CPLANE2, CCDC134, FBXO42, CPS1, GCAT, MIR3972, RER1, TMEM51,
PTPRN, MIR153-1, DNAJB2, POTEI, FAR2P2, LOC646743, CYP4F62P, CFC1B, CYP2D6, LINC01107, TBL1XR1, DNAJB7, FLJ43879, RNU5E-1, CMKLR2, PPP6R2, C20orf173, C22orf23, POLR2F, MTHFR, TTI1, UGT1A8, LOC100130451, LOC100506679, XRCC6,
KAZN, SOX10, SLC5A1, USP37, TAS1R2, ARFGAP3, PEX10, DNER, PANX2, FAM168B, UGGT1, WRAP73, TPRG1L, CTRC, FETUB, MIR551A, PLEKHB2, CYP2D7, TTC14, YARS1, CNOT9, SIRAL2, INPP5D, NHSL3, FNDC5,
PLCD4, THAP4, LPP-AS2, C1orf167, RBM12, PDPN, LINC00229, NOL12, LGALS1, GRAMD4, CTDSP1, MIR26B, NFS1, SCARNA5, ATG16L1, SCARNA6, FBXO44, CLDN11, CPS1-IT1, MIR4689, SLC5A4, UGT1A10, PTMA, MIR1244-1, NPPB,
HRG, AGAP1-IT1, CYP27A1, CAMTA1, CAMK2N1, ARHGEF4, PRKAG3, MMEL1, CRYBA2, FEV, LINC00608, CDK5R2, FLJ42393, NHEJ1, PRXL2B, CFAP65, LOC100129175, MIR375, MIR3131, IHH, ARPC2, CRELD2, TWIST2, ATG4B, TMBIM1,
CLSTN1, ZDBF2, RESP18, LOC100287387, MIR4534, MUL1, FBXO6, MUC20, CNPPD1, WNT6, WNT10A, RNU1-2, SLC23A3, PDXP, PIKFYVE, LOC100505609, CASZ1, MAD2L2, EPHA4, PLA2G2A, LOC729770, LINC01208, CATIP, MIR4439, NYAP2,
LGALS2, CDC42EP1, TEX44, NMUR1, C1QTNF6, ING5, PNKD, LOC151121, S100PBP, VWC2L, MLC1, RNU12, SLC11A1, EIF4E2, PLOD1, B3GNT7, RBX1, HPCA, TMEM54, PPARA, UNC80, ATIC, GPBAR1, AAMP, AJAP1,
CELA2B, MIR4777, IDH1, TTC28, SPEN-AS1, DNPEP, RBM39, CBY1, ROMO1, DRG1, MIR1281, SNORD82, KCNAB2, DRAXIN, NUCLEOLIN, ADAM23, ASIC4, SCUBE1, ABCA12, MATN1, MATN1-AS1, SYNC, FAM227A, DESI1, CASP9,
UGT1A9, DPP10, SLC16A14, SUN2, ARMC9, RFPL3, CELA2A, CERK, TM4SF1, RFPL3S, H6PD, DNAPTP3, NEU2, EP300, LINC00471, RHBDD1, SAP130, GTPBP1, ALPP, ALPG, ECEL1P2, LOC200726, FASTKD2, ARL14, TIPARP-AS1,
CARD10, IDH1-AS1, THSD7B, UGT1A7, AGFG1, MIR5703, TTLL4, PSMD1, HTR2B, RNF19B, LOC100130899, GGA1, POLDIP3, SH3BP1, LOC339666, ECEL1, ALPI, SPEN, LOC100506737, TMEM51-AS1, ARL4C, CDA, POTEE, ZNF142, MDH1B,
MIR3130-1, MIR3130-2, AZIN2, MBP, CCNL1, DES, CHPF, CHRND, RAB6D, SMTN, LOC100509490, FLJ38379, TIGD1, CHRNG, MIR5001, AK2, STK36, DYTN, JOSD1, TOMM22, SNORD43, RPL3, SNORD83A, SNORD83B, SNORD139,
BOK, LOC100506504, FAM43B, KLHL21, VSTM2L, SP110, RTP5, APOL5, UPK3A, SNORA75, SNORD20, LANCL1, RNF25, MFNG, TNFRSF14, LOC115110, AGTRAP, BCS1L, IRS1, TAS1R1, CYB5R3, UGT1A6, C2orf72, PIK3CD, SSTR3,
LOC728323, RIBC2, TAFA1, ZBTB48, CNTNAP5, RTCB, HES5, EIF4ENIF1, DDI2, CIROZ, FN1, FAAP20, RNU6-28P, HES2, RRP7BP, PER2, SP140, SLC66A1LP, DTYMK, RUNX3, VWC2L-IT1, LINC00880, ANKRD30BL, GRAP2, SACK1F,
DEPDC5, MFN2, LYPD1, POLR2D, TM4SF18, DNAL4, INPP5J, MYL1, LINC00886, RAC2, AMMECR1L, RBBP4, PRR14L, PISD, HES1, TNFRSF8, TMEM198, MIR3132, COL4A4, DMC1, TIPARP, IFT54, NEU4, LOC440910, YWHAH,
LINC00881, BAIAP2L2, FAM124B, UGT1A5, OGFRP1, PANK4, D2HGDH, AP1S3, PA2G4P4, OBSL1, LINC01120, SDC3, UGT1A3, PRSS56, LOC100129534, ELFN2, PRKCZ, PINK1, MIR4417, PHF13, PDCD1, DNAJB3P, CAB39, DNAJC16, GPR39,
SP100, ARHGEF19, SCG2, FBLN1, MIR3200, HES6, MORN1, LIMK2, PLEKHG5, PIK3IP1, PATZ1, SATB2, RNF185, BPIFC, LINC01521, MGC15705, CORT, DFFA, FAM201B, MRPL44, NCKAP5, LINC01963, UGT1A4, MIR3199-1, MIR3199-2,
BARD1, MIIP, BOK-AS1, RPE, KANSL1L, SPEG, ACADL, CENPS-CORT, APOL6, WDFY1, YWHAH-AS1, THAP3, CSDC2, PLEKHM3, PLEKHM2, NORAD, ADIPOQ, UGT1A1, ZBTB17, UQCRHL, KDELR3, SLC25A34, TMEM82, PMM1, MIR4252,
LAPTM5, PICK1, SLC16A8, LOC100652925, SELENOM, ADIPOQ-AS1, HS6ST1, FBXO7, ESPN, CFAP74, TTC28-AS1, SYNGR1, NPTXR, MIR4775, FZD5, CCNYL1, NR1I2, MAP3K19, MIR4420, FBLIM1, TMEM163, GMPPA, DIRC3, LOC389033, PITPNB,
AGMAT, SATB2-AS1, MAFF, TMEM52, LOC285095, LINC00578, MIR4425, LOC100653162, TUBA3E, MZT2B, MCHR1, SMC1B, SLC4A3, LOC100134240, DUSP18, LOC100505902, LOC645010, LOC646736, LOC643387, WDR33, CHD5, DPPA2P3, LOC100286922, CALML6, MIR34A,
PIK3CD-AS1, LOC401010, GPR157, SNORA81, SNORA4, RFC4, SNORA63, MIR1248, EIF4A2, SNORD2, FAR2P1, CBX6, POTEF, SERHL2, MB21D2, SHC2, LOC100129476, MARCHF4, CXCR1, DDOST, TUG1, PRR34-AS1, PRR34, LINC00899, CENPS,
LOC100506544, DDX17, SMPD4, MED15P9, CCDC74B, NOL9, MROH2A, OSBP2, MIR3928, SPATA3, SLC2A2, MIR569, RUFY4, RAB6C, TTLL8, RAB6C-AS1, ESPNL, GABRD, PLA2G6, CXCR2P1, LOC727721, DNAJC11, SFI1, PLA2G3, PHF20,
SLC25A33, TMEM201, SCLY, KNG1, SPSB1, UBE2F-SCLY, CTLA4, ITM2C, CNBD2, UTS2, SRARP, ROBO1, LOC151484, CREB1, INHA, STK11IP, MIR1302-11, WASH5P, LINC01002, OR4F17, FAM138F, VAMP3, ICOS, PLPP2, TRIM62,
L3MBTL2, HSPB7, XRCC5, MORC2, TNFRSF25, PER3, P2RY14, CBX7, MUC4, SPMAP2, SP140L, TRPM8, RERE, UBE2F, SLC35E4, DDX27, SPHKAP, APOBEC3H, C2CD4C, SGSM3, MIR5702, EPHA2, LOC151174, MZT2A, CCDC74A,
TUBA3D, LOC150776, MIR4784, CTNNBIP1, SPATA3-AS1, GPR55, PEX14, LOC93463, KLHL30, RARRES1, MSL3B, HJURP, TNRC6B, PRAMEF26, CCNT2-AS1, ATP13A5, ADSL, A4GALT, USP13, MIR4632, CYP27C1, KLF7, TNFRSF1B, ATP5MGL, SCAND1,
SFT2D3, TMEM184B, METTL21A, ILKAP, NRP2, CSMD2, TAB1, LOC440934, POTEKP, CYTH4, VPS13D, IKZF2, TCN2, ERFE, CCNT2, LOC100506472, TPGS1, PDGFB, MIR3679, SLC7A14, GNB1, CHEK2, CLCNKA, CCDC140, SGPP2,
MIRLET7BHG, SEC14L6, SNORA59A, LOC151475, LOC730668, LOC100506922, ERCC3, MAP3K2, SKI, MRTFA, ACMSD, LOC400736, PRAMEF19, PRAMEF16, PRAMEF17, PRAMEF14, PRAMEF15, LOC391003, PRAMEF8, PRAMEF9, PRAMEF20, PRAMEF5, MIRLET7A3, MIRLET7B, MIR4763,
CIMAP1D, WNT7B, MIR3619, SLC19A3, HNMT, IWS1, TMEM169, COL4A3, TFCP2L1, MIER2, TNIK, PEX5L, LOC100289034, SEC14L4, CXCR2, LOC100507460, LOC100506022, CD28, MIR4776-2, MIR4776-1, SERPINE2, PES1, CPO, SMARCAL1, MORC2-AS1,
APOL1, RAMP1, PROC, MIR4783, APOBEC3G, ACO2, MIR2355, SYN3, ISX, HMGXB4, NDUFB5, LOC400927, POLR3H, NFAM1, PLAAT1, C2orf80, MIR5590, MIR548F2, APOBEC3F, IL17REL, PEX5L-AS2, COPS8, LOC100506271, SLC19A4P, PAX3,
LRRC38, LEKR1, CPN2, MIR3605, PHC2, CRYGC, CRYGD, CRYGB, MADCAM1, MGC2889, DAW1, APOL2, LZIC, LOC100507443, SLC2A5, GRIK3, MOGAT1, MIEF1, LHFPL7, LOC100505887, GRK3, IGFBP2, SPP2, TPRG1, FTCDNL1,
PLD1, KCNJ4, KIAA1671, RNU4ATAC, CCL20, PHF5A, CSNK1E, RPL37A, LOC100507554, TIMP3, MRPL47, ACTL6A, ATF4, RPS19BP1, C2orf69, SDC4P, TYW5, PGD, LOC100128531, LOC654841, APOL3, CXCR4, ZNF285CP, PLCH2, GYPC,
ATP13A4, SEC14L3, LINC03124, ST6GAL2, TOB2, GAL3ST1, TNFRSF9, MTMR3, APOBEC3A, ENO1-AS1, ENO1, FZD7, DNAH7, SLC2A7, NMNAT1, SLC45A1, MAIP1, PECR, RPL22L1, GALR1, MLPH, IGFBP5, CRYGA, RANGAP1, CACNA1I,
PIM3, TOM1, OPA1-AS1, GMNC, MIR1302-4, ZNF362, OPA1, TEF, FARSB, TNP1, PARK7, MGAT3, MIR3909, AZFP, MFF, ZC3H7B, KIF1B, LOC100287010, LINC00607, CASP8, MUC16, SPOPL, CCDC157, KIAA1656, HMOX1,
SLC39A10, PCGEM1, APOL4, APOBEC3D, LINC01102, EIF5A2, CCDC50, UBE4B, CHADL, MIR5697, TPRG1-AS2, NXPH2, CLASP1, SF3A1, LINC01191, HSCB, YY1P2, FAM131C, TBC1D10A, LOC100499194, CDRT15P3, LINC01114, CA6, HORMAD2, ORC2,
CHSY1, KCNE4, MREG, MYO7B, LOC100652824, ACSL3, SEC14L2, ERVV-2, CASP10, MTFP1, LOC646513, MIR4268, RNF215, IL1RAP, PANTR1, SNAR-I, COL6A3, CSMD2-AS1, RBP7, STEAP3, SH3RF3, SGO2, ACTR3, RGPD4-DT, RGPD4,
LOC100506191, MIR552, MIR4255, LOC654342, KCTD18, MCM5, PCOLCE2, DDX18, APOBEC3C, ERRFI1, HMGB4, CASTOR1, DPP10-AS1, SPATS2L, ZSCAN20, SOWAHC, MIR1273D, GJB4, CRYBB3, NIFK-AS1, BIN1, SREK1

Low copy number (2462):
GAL3ST3, PACS1, SF3B2, RTN3, ATL3, ZFTA, KDM2A, TOP6BL, CRADD, LOC643339, SLC22A9, PLEKHG7, LOC100507616, CLLU1-AS1, CLLU1, BTG1, LINC01619, SOCS2-AS1, SOCS2, UBE2N, NUDT4, SLC22A10, SLC22A25, SLC22A24, MRPL42,
DUSP6, PIAS1, LOC728084, ASL, GUSB, TPST1, CRCP, MRPL48, COA4, LOC100287896, KCNE3, LIPT2, PGM2L1, P4HA3, PPME1, PAK1, AQP11, AGBL2, CLNS1A, FNBP4, AAMDC, RSF1, PAAF1, MIR4511, FAM168A,
RNF169, C2CD3, EEA1, POC1B, POC1B-GALNT4, GALNT4, VKORC1L1, DENND4A, MYF5, MYF6, PPP1R12A, MIR548AL, LIN7A, ZNF273, NUP160, MIR617, OR4C46, ATP2B1, ACER3, RAB6A, POLD3, EMSY, KITLG, FOLH1, OR4A5,
FCHSD2, LINC00301, MS4A6E, MS4A13, MS4A1, MS4A12, MS4A5, LOC440040, INTS4, OTOGL, LOC441239, F2, YWHAEP1, SNORD67, MIR5582, ZNF408, ARHGAP1, ATP2B1-AS1, ZNF138, ZNF92, CKAP5, UVRAG, TMTC2, TSPY8, TSPY1,
TSPY4, TSPY3, FAM197Y2, FAM197Y1, FAM197Y5, FAM197Y8, TSPY10, RBMY1A3P, FAM197Y3, FAM197Y6, FAM197Y4, TTTY20, RBMY3AP, FAM197Y7, BBS10, SEPHS1P1, MIR618, ACSS3, MIR4699, PHF21A, APIP, MIR3160-1, MIR3160-2, HARBI1, ATG13,
TSPAN19, LRRIQ1, ALX1, SLC6A15, PAWR, TMTC3, CEP290, ZC3H11D, MKRN9P, RLIG1, CD44, OOSP2, MS4A2, MS4A3, MS4A4E, MS4A6A, MS4A4A, MGAT4C, MIR1252, HIPK3, LINC00615, CCER1, EPYC, E2F7, KERA,
LUM, DCN, LOC727803, CSRP2, AP5M1, OSBPL8, OR4A15, TRIM51HP, ZDHHC17, LOC646813, GTF2I, CSTF3-DT, CSTF3, ZNF680, LINC00294, TCP11L1, PDHX, CSTPP1, DCDC1, RASSF9, NTS, PPFIA2, EXOC5, SYT1, CCDC34,
RAD9A, CLCF1, POLD4, GTF2IRD2, PPP1CA, NCF1, OR4A16, LOC441601, LOC100130987, MIR1343, CCDC59, TRIM48, BBOX1, TBC1D10C, METTL25, LOC100652897, PHLDA1, NAP1L1, SART1, DEPDC7, ZNF736, OR10W1, AMBRA1, TSGA10IP, CAPRIN1,
NAV3, EED, ZFP91, OR9G4, OR5AP2, OR5M1, OR5AR1, OR9G1, OR9G9, OR5B21, OR5B2, OR5B12, LPXN, OR5I1, OR5W2, TRIM51, LOC100507561, OR5D16, OR8K5, OR8J3, OR8H3, OR8I2, OR8H2, HIKESHI, OR5AS1,
OR5F1, OR7E5P, OR10AG1, SLC5A12, CARNS1, EIF1AD, CST6, BANF1, CATSPER1, OR5B3, OR5B17, OR5D14, OR5D13, OR5L1, OR5D18, OR5L2, CCDC89, FBXO3, FIBIN, CREBZF, PICALM, QSER1, TMEM126A, PRRG4, TMEM126B,
ELP4, KLC2, YIF1A, TMEM151A, RAB1B, CNIH2, ZFP91-CNTF, GRM5, RPS6KB2, PTPRCAP, ZNF117, RNU6-16P, CEP57, SLF2, GRM5-AS1, MIR1260B, MTMR2, CORO1B, DTX2P1-UPK3BP1-PMS2P11, PMS2P9, LOC100505767, OR8U3, OR8J1, OR8U9, OR8U8,
OR8U1, OR5M11, OR5M9, OR5M3, OR5M10, OR5M8, OR8H1, OR8K1, OR8K3, OR5T1, OR5T3, OR5T2, OR5J2, ANO3, MUC15, FAM76B, EIF3M, CCDC73, DRAP1, C11orf68, CD248, MIR3166, RIN1, CCDC82, RAB38,
CTSC, BRMS1, MED17, LOC100131541, APTR, B3GNT1, SLC36A4, LINC00871, JRKL, PTPN12, BKGD, KDM4D, MS4A14, CWC15, DEUP1, TYR, GPR152, FGL2, TRIM53AP, TRIM51EP, TRIM64, UBTFL1, TRIM49C, UGT2B17, FOLH1B,
TRIM64B, TRIM49D2, TMEM135, NAALAD2, CHORDC1, TRIM49D1, GAB2, ANKRD13D, SSH3, GRK2, NOX4, TMEM134, CABP4, CDK2AP2, PITPNM1, TRIM49, TRIM77, CABP2, KMT2A, IFT46, SNORA8, SNORA1, SNORA18, MIR1304, SNORA40
